# LSM5

Organism: Homo sapiens
Source: miEAA, NPInter mature

microRNAs (7):
hsa-miR-16-1-3p, hsa-miR-224-3p, hsa-miR-3115, hsa-miR-3140-3p, hsa-miR-3148, hsa-miR-578, hsa-miR-665
